Organism: Caenorhabditis elegans
Source: WormEnrichr library GO Biological Process GeneRIF
Set type: genes linked to the term through PubMed papers that mention both

Genes (17):
- abcf-3 (ABC transporter domain-containing protein)
- ain-1 (ALG-1 INteracting protein)
- eif-2A (Eukaryotic translation initiation factor 2A)
- eif-2alpha (Eukaryotic translation initiation factor 2 subunit 1)
- eif-2beta (Eukaryotic translation initiation factor 2 subunit 2)
- eif-6 (Eukaryotic translation initiation factor 6)
- gcn-1 (TOG domain-containing protein)
- gld-1 (Female germline-specific tumor suppressor gld-1)
- ife-4 (Eukaryotic translation initiation factor 4E-4)
- lin-41 (Protein lin-41)
- oaz-1 (Ornithine decarboxylase antizyme)
- octr-1 (G-protein coupled receptors family 1 profile domain-containing protein)
- oma-1 (CCCH-type zinc finger protein oma-1)
- oma-2 (CCCH-type zinc finger protein oma-2)
- pab-1 (Polyadenylate-binding protein)
- pab-2 (Polyadenylate-binding protein)
- pal-1 (Homeobox protein pal-1)

Gene list: regulation of translational initiation (GO:0006446)
